Organism: Mus musculus
Source: miEAA, GO Annotations indirect mature

microRNAs (377):
mmu-miR-466d-3p, mmu-miR-150-5p, mmu-miR-342-3p, mmu-miR-205-5p, mmu-miR-297b-5p, mmu-miR-5135, mmu-miR-138-5p, mmu-miR-804, mmu-miR-434-3p, mmu-miR-3099-3p, mmu-miR-20a-5p, mmu-miR-546, mmu-miR-302d-3p, mmu-miR-1224-5p, mmu-miR-30e-5p, mmu-miR-3082-5p, mmu-miR-343, mmu-miR-297b-3p, mmu-miR-466m-5p, mmu-miR-142a-5p, mmu-miR-5125, mmu-miR-195a-5p, mmu-miR-1199-5p, mmu-miR-694, mmu-miR-208a-3p,
mmu-miR-511-3p, mmu-miR-544-3p, mmu-miR-136-5p, mmu-miR-743a-3p, mmu-miR-760-5p, mmu-miR-301a-3p, mmu-miR-5107-5p, mmu-miR-1981-5p, mmu-miR-335-3p, mmu-miR-3961, mmu-miR-3064-5p, mmu-miR-466a-3p, mmu-miR-148b-3p, mmu-miR-466f-5p, mmu-miR-10a-5p, mmu-miR-374c-5p, mmu-miR-669f-5p, mmu-miR-3473c, mmu-miR-188-3p, mmu-miR-200c-3p, mmu-miR-1894-5p, mmu-miR-2139, mmu-miR-365-3p, mmu-miR-466f-3p, mmu-miR-673-3p,
mmu-miR-196a-5p, mmu-miR-5113, mmu-miR-297a-5p, mmu-miR-5110, mmu-miR-182-5p, mmu-miR-465c-5p, mmu-miR-3104-3p, mmu-miR-1955-3p, mmu-miR-6344, mmu-miR-494-3p, mmu-miR-1197-3p, mmu-miR-190a-5p, mmu-miR-1191a, mmu-miR-874-3p, mmu-miR-17-3p, mmu-miR-503-5p, mmu-miR-3098-3p, mmu-miR-23b-5p, mmu-miR-669c-3p, mmu-miR-96-5p, mmu-miR-129-1-3p, mmu-miR-672-3p, mmu-miR-669p-5p, mmu-miR-34a-3p, mmu-miR-3967,
mmu-miR-1912-3p, mmu-miR-7a-5p, mmu-miR-214-3p, mmu-miR-1931, mmu-miR-30c-5p, mmu-miR-466j, mmu-miR-125a-5p, mmu-miR-666-3p, mmu-miR-223-3p, mmu-miR-203-5p, mmu-miR-6951-3p, mmu-miR-1187, mmu-miR-758-3p, mmu-miR-149-5p, mmu-miR-344f-5p, mmu-miR-129-2-3p, mmu-miR-568, mmu-miR-653-5p, mmu-miR-764-3p, mmu-miR-362-3p, mmu-miR-669n, mmu-miR-19b-3p, mmu-miR-140-5p, mmu-miR-690, mmu-miR-369-3p,
mmu-miR-466c-3p, mmu-miR-290a-5p, mmu-miR-466b-3p, mmu-miR-125b-1-3p, mmu-miR-377-3p, mmu-miR-466k, mmu-miR-466e-3p, mmu-miR-22-3p, mmu-miR-3100-3p, mmu-miR-5098, mmu-miR-107-3p, mmu-miR-146a-3p, mmu-miR-27a-3p, mmu-miR-672-5p, mmu-miR-152-3p, mmu-miR-3473d, mmu-miR-1943-5p, mmu-miR-1190, mmu-miR-185-5p, mmu-miR-1971, mmu-miR-3089-5p, mmu-miR-329-3p, mmu-miR-680, mmu-miR-210-3p, mmu-miR-542-3p,
mmu-miR-133a-5p, mmu-miR-384-5p, mmu-miR-204-5p, mmu-miR-23b-3p, mmu-miR-669l-5p, mmu-miR-106a-5p, mmu-miR-33-5p, mmu-miR-1306-3p, mmu-miR-466p-5p, mmu-miR-677-5p, mmu-let-7b-5p, mmu-miR-145a-5p, mmu-miR-511-5p, mmu-miR-17-5p, mmu-miR-466l-5p, mmu-miR-3105-5p, mmu-miR-466m-3p, mmu-miR-183-5p, mmu-miR-203-3p, mmu-miR-342-5p, mmu-miR-1960, mmu-miR-148a-3p, mmu-miR-449a-5p, mmu-miR-539-5p, mmu-miR-125a-3p,
mmu-miR-669e-5p, mmu-miR-30b-5p, mmu-miR-3113-5p, mmu-miR-3097-3p, mmu-miR-425-5p, mmu-miR-669h-3p, mmu-miR-692, mmu-miR-876-5p, mmu-miR-10a-3p, mmu-miR-126a-5p, mmu-miR-1264-3p, mmu-miR-7a-1-3p, mmu-miR-667-3p, mmu-miR-1198-5p, mmu-miR-687, mmu-miR-5126, mmu-miR-26a-5p, mmu-miR-448-5p, mmu-miR-539-3p, mmu-miR-380-3p, mmu-miR-1927, mmu-miR-29b-2-5p, mmu-miR-3473a, mmu-miR-466q, mmu-miR-294-3p,
mmu-miR-696, mmu-miR-351-5p, mmu-miR-186-5p, mmu-miR-541-5p, mmu-miR-467f, mmu-miR-509-5p, mmu-miR-323-3p, mmu-miR-501-5p, mmu-miR-7a-2-3p, mmu-miR-146b-5p, mmu-miR-532-5p, mmu-miR-466o-3p, mmu-miR-181a-5p, mmu-miR-466l-3p, mmu-miR-669m-3p, mmu-miR-3106-5p, mmu-miR-29a-3p, mmu-miR-27a-5p, mmu-miR-669b-5p, mmu-miR-466i-5p, mmu-miR-1195, mmu-miR-21a-5p, mmu-miR-664-3p, mmu-miR-297c-5p, mmu-miR-1958,
mmu-miR-669a-5p, mmu-miR-141-3p, mmu-miR-3970, mmu-miR-590-3p, mmu-miR-31-5p, mmu-miR-302a-3p, mmu-miR-376a-3p, mmu-miR-883a-5p, mmu-miR-326-3p, mmu-miR-146a-5p, mmu-miR-126a-3p, mmu-miR-3087-3p, mmu-miR-125b-5p, mmu-miR-499-5p, mmu-miR-295-3p, mmu-miR-181d-5p, mmu-miR-669m-5p, mmu-miR-298-5p, mmu-miR-802-5p, mmu-miR-181c-5p, mmu-miR-34a-5p, mmu-miR-208a-5p, mmu-miR-669f-3p, mmu-miR-328-3p, mmu-miR-467g,
mmu-miR-466h-5p, mmu-miR-302b-3p, mmu-miR-291a-3p, mmu-miR-384-3p, mmu-miR-105, mmu-miR-669k-3p, mmu-miR-23a-3p, mmu-miR-1a-3p, mmu-miR-3102-3p, mmu-miR-19a-3p, mmu-miR-362-5p, mmu-miR-679-3p, mmu-miR-410-3p, mmu-miR-338-5p, mmu-miR-93-5p, mmu-miR-144-3p, mmu-miR-10b-5p, mmu-miR-3086-3p, mmu-miR-1941-3p, mmu-miR-29c-3p, mmu-miR-34c-5p, mmu-miR-466e-5p, mmu-miR-495-3p, mmu-miR-5121, mmu-miR-1897-5p,
mmu-miR-3088-3p, mmu-miR-466d-5p, mmu-miR-3108-5p, mmu-miR-363-5p, mmu-miR-5127, mmu-miR-759, mmu-miR-1896, mmu-miR-339-5p, mmu-miR-5119, mmu-miR-34b-5p, mmu-miR-129-5p, mmu-miR-5101, mmu-miR-7116-3p, mmu-miR-132-3p, mmu-miR-130b-3p, mmu-miR-452-3p, mmu-miR-335-5p, mmu-miR-29b-3p, mmu-miR-465b-5p, mmu-miR-381-3p, mmu-miR-134-5p, mmu-miR-713, mmu-miR-741-3p, mmu-miR-3093-5p, mmu-miR-1904,
mmu-miR-3110-5p, mmu-miR-9-5p, mmu-miR-466n-3p, mmu-miR-26b-5p, mmu-miR-883b-5p, mmu-miR-376c-3p, mmu-miR-466a-5p, mmu-miR-706, mmu-miR-346-5p, mmu-miR-181b-5p, mmu-miR-433-3p, mmu-miR-3971, mmu-miR-199a-3p, mmu-miR-135a-5p, mmu-miR-29b-1-5p, mmu-miR-3074-1-3p, mmu-miR-291b-3p, mmu-miR-208b-3p, mmu-miR-101b-3p, mmu-miR-466i-3p, mmu-miR-3572-3p, mmu-miR-206-3p, mmu-miR-340-5p, mmu-miR-155-5p, mmu-miR-344d-3p,
mmu-miR-3085-3p, mmu-miR-466p-3p, mmu-miR-20b-5p, mmu-miR-5124a, mmu-miR-743b-3p, mmu-miR-712-5p, mmu-miR-709, mmu-miR-143-3p, mmu-miR-30a-5p, mmu-miR-466n-5p, mmu-miR-15a-5p, mmu-miR-21a-3p, mmu-miR-3065-5p, mmu-miR-30d-5p, mmu-miR-200b-3p, mmu-miR-344b-3p, mmu-miR-3969, mmu-miR-679-5p, mmu-miR-5116, mmu-miR-691, mmu-miR-106b-5p, mmu-miR-344e-3p, mmu-miR-16-5p, mmu-miR-3081-3p, mmu-miR-873a-5p,
mmu-miR-717, mmu-let-7a-5p, mmu-miR-218-5p, mmu-miR-674-5p, mmu-miR-1192, mmu-miR-27b-3p, mmu-miR-301b-3p, mmu-miR-3470b, mmu-miR-421-3p, mmu-miR-122-5p, mmu-miR-292a-5p, mmu-miR-875-3p, mmu-miR-327, mmu-miR-330-5p, mmu-miR-875-5p, mmu-miR-101a-3p, mmu-miR-211-5p, mmu-miR-3104-5p, mmu-miR-465a-5p, mmu-miR-24-2-5p, mmu-miR-18a-5p, mmu-miR-582-5p, mmu-miR-374b-5p, mmu-miR-216a-5p, mmu-miR-320-3p,
mmu-miR-7b-5p, mmu-miR-2861, mmu-miR-3057-3p, mmu-miR-24-3p, mmu-miR-3077-3p, mmu-miR-324-3p, mmu-miR-1929-5p, mmu-miR-216b-5p, mmu-miR-669d-5p, mmu-miR-153-3p, mmu-miR-127-3p, mmu-miR-124-3p, mmu-miR-3082-3p, mmu-miR-668-3p, mmu-miR-1b-5p, mmu-miR-486a-5p, mmu-miR-23a-5p, mmu-miR-139-5p, mmu-miR-592-5p, mmu-miR-431-5p, mmu-miR-200a-3p, mmu-miR-199a-5p, mmu-miR-882, mmu-miR-3091-3p, mmu-miR-665-3p,
mmu-miR-669c-5p, mmu-miR-217-5p

microRNA set: enzyme binding (GO:0019899)
